Pathway: Golgi n-glycan trimming (PGGOT)
Species: Drosophila melanogaster
Database: FlyBase metabolic pathways
Identifier: FBgg0002123
Parent terms: subgroup of Protein n-glycosylation (PGASN)

Members (4):
alpha-Man-Ia, alpha-Man-IIa, fdl, Mgat1
